GO term: plasma membrane raft distribution
Species: Macaca mulatta
Database: Gene Ontology annotations
Description: The process that establishes the spatial arrangement of membrane rafts within a plasma membrane.
Identifier: GO:0044855
Parent terms: is a membrane raft distribution; is a plasma membrane raft localization
Aspect: biological process
Evidence codes: IEA electronic annotation

Genes annotated directly (1):
- PTPRC (protein tyrosine phosphatase receptor type C): involved in, IEA
